Set: PMC3427795 F1
Species: Homo sapiens
Database: Enrichr library PFOCR Pathways 2023
Study: PMC3427795
Set type: genes read from a pathway figure of a published paper
Resource: https://pfocr.wikipathways.org/

Genes (12):
FOXO1, FOXO4, AKT1, TSC2, PTEN, AKT3, SESN3, IGF1, FOXO3, AKT2, TSC1, RHEB
